thyroid gland development
Sus scrofa, Gene Ontology annotations

The process whose specific outcome is the progression of the thyroid gland over time, from its formation to the mature structure. The thyroid gland is an endoderm-derived gland that produces thyroid hormone.

Identifier: GO:0030878
Parent terms: is a gland development; part of endocrine system development
Aspect: biological process
Evidence codes: IEA electronic annotation

Genes annotated directly: involved in, IEA (7):
EDN1, EDNRA, FOXE1, NKX2-1, NKX2-5, TG, TUBB1
